Gene list: PMC8247203-12894 2021 856 MOESM1 ESM.docx-0-Up-regulated Genes Good Prognosis HR 1 Quadratic Down Genes 1
Species: Homo sapiens
Database: Enrichr library Rummagene signatures
Study: PMC8247203
Set type: gene sets mined from supplementary tables of open-access papers
Resource: https://rummagene.com/

Labelled up (17):
BTG2 CCN1 CPA6 CSRNP1 CYP4X1 EGR1 EGR2 FOS FOSB FOSL2 GADD45B LXN PTPRT RHOB SLC14A1 THSD4 WIF1
